Organism: Rattus norvegicus
Source: miEAA, GO Annotations indirect mature

microRNAs (1):
rno-miR-29b-3p

microRNA set: collagen type III trimer (GO:0005586)
